channels
Homo sapiens, Harmonizome dataset Phosphosite Textmining Biological Term Annotations

Set type: biological term
Association: protein-biological term associations by occurrence of biological term in abstracts of publications describing phosphosite on protein
Measurement: association by text-mining

Genes (209):
ABCC8, ABCC9, ADRB2, AHCYL1, AKAP9, AKT1, AQP1, AQP2, AQP9, ASAP1, ASIC1, ASIC2, ASIC3, BAD, CABP1, CABP4, CACNA1B, CACNA1C, CACNA1D, CACNA1E, CACNA1H, CACNB1, CACNB2, CACNG2, CALM1,
CAMK2A, CAMK2B, CAMK2D, CASK, CASR, CFTR, CLCN3, CLNS1A, CNGA1, CNGB1, CNGB3, CNR1, CREB1, CYSLTR1, DAPK1, DLG4, DLGAP1, DNM1L, ENSA, ESR1, ETV1, FASN, FXYD1, FYN, GABBR1,
GABBR2, GABRB1, GABRB3, GEM, GJA1, GJA8, GJB3, GJC1, GJD2, GLRA3, GLRB, GPM6A, GRIA1, GRIA2, GRIK1, GRIK2, GRIN1, GRIN2A, GRIN2B, GRM7, GSK3A, GSK3B, HCN2, HCN4, HMGCR,
HNRNPL, HTR1A, HTR3A, HVCN1, ITPR1, ITPR3, JPH2, JUN, KCNA1, KCNA2, KCNA3, KCNA4, KCNAB2, KCNB1, KCNC1, KCNC3, KCNC4, KCND2, KCND3, KCNE1, KCNE2, KCNE3, KCNH2, KCNIP3, KCNJ1,
KCNJ10, KCNJ11, KCNJ12, KCNJ13, KCNJ2, KCNJ3, KCNJ4, KCNJ5, KCNJ6, KCNJ8, KCNK18, KCNK2, KCNK3, KCNK9, KCNMA1, KCNMB4, KCNN1, KCNN2, KCNN4, KCNQ1, KCNQ2, KCNQ3, KCNQ4, KIF13B, KRT18,
LMTK1, MAPK1, MAPK14, MAPK3, MAPK8, MARCKS, MBP, MCOLN1, MINK1, MIP, NEDD4, NEDD4L, NFATC2, NFKBIA, NHERF1, NME2, NOS3, NTRK1, NTRK2, OPRK1, OPRM1, ORAI1, P2RX2, P2RX7, PECAM1,
PGAP3, PIKFYVE, PKD2, PLCG1, PLCL1, PLN, PPP1CA, PPP1R1A, PPP1R1B, PPP1R2, PPP2CA, PRKAA2, PRKACA, PRKCA, PRKCB, PRKD1, PTK2, PTK2B, PTPRA, RACK1, REM1, RGS10, RGS7, RPS6KB1, RYR1,
RYR2, SCN10A, SCN2A, SCN4A, SCN5A, SCN8A, SCNN1B, SCNN1G, SLC12A5, SLC24A2, SMAD2, SMAD3, SNAP25, SRC, STAT3, STIM1, STK11, STXBP1, SYN1, TP53, TRPC3, TRPC4, TRPC5, TRPC6, TRPM4,
TRPM6, TRPV1, TRPV4, TRPV5, TRPV6, VASP, WNK4, WWTR1, YAP1
